Gene set: nuclear transcriptional repressor complex
Species: Homo sapiens
Database: Harmonizome dataset COMPARTMENTS Curated Protein Localization Evidence Scores
Description: A protein complex, located in the nucleus, that possesses activity that prevents or downregulates transcription. (Gene Ontology, GO_0090568)
Set type: cellular component
Association: protein-cellular component associations by integrating evidence from manual literature curation
Measurement: association by literature curation

Genes (15):
- GATAD2A (GATA zinc finger domain containing 2A)
- HDAC1 (histone deacetylase 1)
- HDAC2 (histone deacetylase 2)
- RBBP4 (RB binding protein 4, chromatin remodeling factor)
- RBBP7 (RB binding protein 7, chromatin remodeling factor)
- MTA2 (metastasis associated 1 family member 2)
- CHD4 (chromodomain helicase DNA binding protein 4)
- MBD3 (methyl-CpG binding domain protein 3)
- CHD5 (chromodomain helicase DNA binding protein 5)
- CHD3 (chromodomain helicase DNA binding protein 3)
- CSNK2A1 (casein kinase 2 alpha 1)
- MTA1 (metastasis associated 1)
- TBX15 (T-box transcription factor 15)
- LIN52 (lin-52 DREAM MuvB core complex component)
- SALL1 (spalt like transcription factor 1)
